Relations of Homo sapiens FOSL1 in curated interaction databases, through Pathway Commons

FOSL1 interacts with ABL1 (IntAct) [PMID 37219487]; AHCYL1 (BioGRID) [PMID 33961781]; ATF1 (BIND) [PMID 15806162]; ATF2 (BIND/IntAct/BioGRID) [PMID 12805554, 15546613, 23661758, 33961781]; ATF3 (IntAct/BioGRID) [PMID 23661758]; ATF4 (IntAct/DIP/BioGRID) [PMID 1827203, 23661758]; ATF7 (BIND/BioGRID) [PMID 12805554, 33961781]; ATXN1 (IntAct/BioGRID) [PMID 23275563]; BATF3 (IntAct/BioGRID) [PMID 32296183]; BCL3 (BIND) [PMID 15829968]; BRD4 (BioGRID) [PMID 32416067]; CALCOCO1 (IntAct/BioGRID/HPRD) [PMID 16189514]; CCDC120 (IntAct/BioGRID) [PMID 32296183]; CEBPA (IntAct/BioGRID) [PMID 23661758]; CEBPE (IntAct/BioGRID) [PMID 23661758]; CEBPG (BIND/IntAct/BioGRID) [PMID 12805554, 23661758]; CHAT (IntAct) [PMID 32814053]; CHUK (BIND) [PMID 15494311, 15808510]; CNTRL (BioGRID) [PMID 33961781]; COP1 (BioGRID) [PMID 33961781]; CREB1 (BIND/BioGRID) [PMID 15806162, 33961781]; CREB5 (BIND/IntAct/BioGRID) [PMID 12805554, 25416956, 32296183, 33961781]; CREBBP (BIND/BioGRID) [PMID 15025563, 15808510]; CTNNB1 (BIND) [PMID 15592430, 15829968]; DDIT3 (BIND/IntAct/BioGRID) [PMID 12805554, 23661758].
FOSL1 interacts with DNMBP (BioGRID) [PMID 33961781]; DNMT3L (BioGRID) [PMID 24952347]; E2F1 (BIND) [PMID 11799067, 15574337]; E2F2 (BIND) [PMID 15574337]; E2F3 (BIND) [PMID 15574337]; E2F4 (BIND) [PMID 11799067, 15525513, 15782160]; EEF1D (BioGRID) [PMID 33961781]; ELK1 (BIND) [PMID 15806162]; EP300 (BIND/BioGRID) [PMID 15494311, 17882273, 21937452]; ERBB2 (BIND) [PMID 15380516]; ERCC3 (BIND) [PMID 15893730]; ERCC6 (BioGRID) [PMID 31722399]; ESR1 (BIND) [PMID 15808510]; ESX1 (BIND) [PMID 15897875]; FAAP100 (BioGRID) [PMID 33961781]; FBXO11 (BioGRID) [PMID 33961781]; FGFR3 (IntAct) [PMID 32814053]; FKBP1A (IntAct) [PMID 32814053]; FOSB (BIND) [PMID 12805554]; GCC1 (IntAct/BioGRID) [PMID 32296183]; GGPS1 (BioGRID) [PMID 33961781]; GRIN2C (IntAct) [PMID 32814053]; GSN (IntAct) [PMID 32814053]; GTF2B (BIND) [PMID 15897875]; H3-4 (BIND) [PMID 15494311].
FOSL1 interacts with H4C1 (BioGRID) [PMID 30804502]; H4C11 (BioGRID) [PMID 30804502]; H4C12 (BioGRID) [PMID 30804502]; H4C13 (BioGRID) [PMID 30804502]; H4C14 (BioGRID) [PMID 30804502]; H4C15 (BioGRID) [PMID 30804502]; H4C16 (BioGRID) [PMID 30804502]; H4C2 (BioGRID) [PMID 30804502]; H4C3 (BioGRID) [PMID 30804502]; H4C4 (BioGRID) [PMID 30804502]; H4C5 (BioGRID) [PMID 30804502]; H4C6 (BioGRID) [PMID 30804502]; H4C8 (BioGRID) [PMID 30804502]; H4C9 (BioGRID) [PMID 30804502]; HDAC1 (BioGRID) [PMID 15615716]; HDAC3 (BIND) [PMID 15494311, 15829968]; HOOK1 (BioGRID) [PMID 33961781]; HRAS (IntAct) [PMID 32814053]; HSPA2 (IntAct) [PMID 32814053]; IFI30 (BioGRID) [PMID 33961781]; IFI35 (BIND) [PMID 15380516]; IKBKB (BIND) [PMID 15494311]; JMJD4 (BioGRID) [PMID 33961781]; JUN (BIND/IntAct/DIP/BioGRID/HPRD) [PMID 9160889, 11431474, 11708771, 12805554, 15546613, 15806162 and 5 more]; JUNB (BIND/IntAct/BioGRID/HPRD) [PMID 12371906, 12805554, 16189514, 23661758, 24029232, 32296183 and 1 more].
FOSL1 interacts with JUND (BIND/IntAct/DIP/BioGRID) [PMID 12805554, 24029232, 26258633, 33961781]; KAT5 (BIND) [PMID 15829968]; KCNRG (BioGRID) [PMID 33961781]; KIF1B (IntAct) [PMID 32814053]; KIFC3 (IntAct/BioGRID) [PMID 32296183]; KLF2 (BIND) [PMID 15735666]; KPNA1 (IntAct/BioGRID) [PMID 21988832]; LDOC1 (IntAct/BioGRID/HPRD) [PMID 16189514, 19060904]; LRRC20 (BioGRID) [PMID 33961781]; MAF (IntAct/BioGRID) [PMID 23661758]; MAFB (BIND/BioGRID) [PMID 12805554, 23661758]; MAP3K1 (BIND) [PMID 15829968]; MBD1 (BIND) [PMID 14633992]; MBD2 (BIND) [PMID 14633992]; MBD3 (BIND) [PMID 14633992]; MECP2 (BIND) [PMID 14633992]; MED1 (BIND) [PMID 15989967]; MEN1 (BioGRID) [PMID 23508102]; MYC (BIND/IntAct/BioGRID) [PMID 15856024, 21150319]; MYCN (BIND) [PMID 15660126]; NCOA3 (BIND) [PMID 15808510]; NCOR1 (BIND) [PMID 15829968]; NCOR2 (BIND) [PMID 15494311]; NFKB1 (BIND) [PMID 15494311, 15829968]; NKX2-1 (BioGRID) [PMID 28192407].
FOSL1 interacts with NME7 (IntAct/BioGRID) [PMID 21516116, 25416956, 32296183]; ORC2 (BIND) [PMID 15910003]; PARVG (IntAct/BioGRID) [PMID 21988832]; PDCD11 (BioGRID) [PMID 33961781]; PIAS2 (BIND) [PMID 15580267]; PIN1 (IntAct/BioGRID) [PMID 32296183]; POLDIP3 (BioGRID) [PMID 33961781]; POLR2A (BIND) [PMID 15565158, 15808510, 15829968, 15899964]; PPL (BioGRID) [PMID 33961781]; PSMC3 (BioGRID) [PMID 21874050]; RABEP1 (BioGRID) [PMID 33961781]; RB1 (BIND) [PMID 15716956]; RBL2 (BIND) [PMID 15525513]; RELA (BIND) [PMID 15494311, 15652748, 15660126]; RNF11 (IntAct) [PMID 32814053]; RUVBL1 (BIND) [PMID 15829968]; RUVBL2 (BIND) [PMID 15829968]; SERPINB13 (BIND) [PMID 15829968]; SP1 (BIND) [PMID 11988536]; SRF (BIND) [PMID 15806162]; STK40 (BioGRID) [PMID 33961781]; TAB2 (BIND/IntAct/BioGRID) [PMID 15829968, 21988832, 32296183]; TAF1 (BIND) [PMID 15899964, 15988478]; TEAD1 (IntAct/DIP) [PMID 26258633]; TICAM1 (BioGRID) [PMID 28049150].
FOSL1 interacts with TRAF3 (BioGRID) [PMID 28049150]; TRIB1 (BioGRID) [PMID 33961781]; TRIM24 (IntAct/BioGRID) [PMID 20211142]; UBE2D1 (BIND) [PMID 15494311]; USF1 (IntAct/DIP/BioGRID/HPRD) [PMID 9160889, 25416956, 32296183, 33961781]; VARS1 (BioGRID) [PMID 33961781]; WFDC1 (IntAct/BioGRID) [PMID 21988832]; WFS1 (IntAct) [PMID 32814053]; XPA (DIP) [PMID 7876167]; XRCC5 (BIND) [PMID 15910003]; YEATS4 (BioGRID) [PMID 33961781]; YWHAE (BIND) [PMID 15494311]; ZBTB17 (BIND) [PMID 15856024]; ZBTB33 (BIND) [PMID 15543138].
FOSL1 is in a complex with ATF2 (IntAct) [PMID 14681455, 23661758, 28186491, 31799611]; ATF3 (IntAct) [PMID 14681455, 23661758, 28186491, 32922364]; ATF4 (IntAct) [PMID 14681455, 23661758, 28186491, 28566324].